HS3ST6 (Homo sapiens): relations recorded in curated interaction databases

HS3ST6 interacts with HS3ST2 (BioGRID) [PMID 33961781]; JMJD4 (BioGRID) [PMID 33961781]; LRRC1 (BioGRID) [PMID 33961781]; ROS1 (IntAct/BioGRID) [PMID 35384245].